Structure: ventricle compact myocardium
Species: Mus musculus
Database: Alliance of Genome Resources curated wild-type expression
Identifier: EMAPA:37833
Parent terms: is a compact myocardium; part of heart ventricle
Aspect: anatomical structure

Genes expressed here (3):
- Cybb (cytochrome b-245, beta polypeptide): (TS27, RT-PCR) PMID:16775014
- Kdr (kinase insert domain protein receptor): (TS26, immunohistochemistry) PMID:27580238
- Nox4 (NADPH oxidase 4): (TS27, RT-PCR) PMID:16775014
